GOBP_ARTERIAL_ENDOTHELIAL_CELL_DIFFERENTIATION
Homo sapiens, MSigDB 2026.2.Hs, GO biological process

arterial endothelial cell differentiation

Exact source: GO:0060842

Members (5):
- NOTCH1 (notch receptor 1)
- HEY1 (hes related family bHLH transcription factor with YRPW motif 1)
- DLL1 (delta like canonical Notch ligand 1)
- HEY2 (hes related family bHLH transcription factor with YRPW motif 2)
- RBPJ (recombination signal binding protein for immunoglobulin kappa J region)
